Relations of Homo sapiens ZC3H13 in MSigDB transcription factor motif sets, through Pathway Commons

ZC3H13 has its expression controlled by ELK1; MEIS1.